Organism: Homo sapiens
Source: DisGeNET, all sources
Class: Congenital Abnormality

Score 0.3 or more (12):
MTHFR PAX3 PDGFRA VANGL2 PCMT1 CFL1 CHKA PCYT1A PON1 CCL2 TXN2 FGFR2

Score 0.1 to 0.3 (48):
RNF2, SUZ12, MTRR, MTR, MTHFD1, BRCA1, PTCH1, SLC25A1, BRCA2, CREBBP, ERCC4, FANCA, FANCC, FANCD2, FANCE, FANCB, FANCF, FANCG, FLI1, KIF22, LMX1B, MEOX1, RAD51, RAD51C, RMRP,
XRCC2, PTCH2, GDF3, BMS1, RBM8A, MAD2L2, HAAO, PHGDH, UBE2T, PSAT1, SUFU, DLL4, FANCL, RFWD3, FANCI, TRIM36, FANCM, SLC25A19, PORCN, PALB2, BRIP1, SLX4, GDF6

Score below 0.1, mostly text-mined (119):
DHFR ZIC2 GRHL3 FUZ NAT1 BHMT CBS LEPR NOS3 PTK7 TYMS CELSR1 AFP BMP1 COMT CYP26A1 FOLR1 FOLR2 PAX1 PRCP SLC19A1 TIMP2 SCRIB PGPEP1 GRHL2
LOC102724560 NAT2 ABO APAF1 APEX1 APOB APOE ARSA BDNF BMP4 CASP3 CASP8 CD38 ABCC2 CRABP2 CSF2 SARDH TRDMT1 DPP4 DVL1 DVL3 EPHA4 ERCC2 FAP FGF3
GPC5 FLT4 FOLH1 FOS FOSB GCKR GLI2 GNAS UTS2R HK1 HLA-DRB4 HMOX1 HOXA@ HOXB@ HOXC@ HOXD@ IL10 IL13 IL18 ITPK1 JARID2 JUN JUNB JUND LAMC2
LEP LMNB1 LRP6 MMP2 CD200 MTR NGF NNMT PRKCA PRKCB RFC1 SKI SLC2A1 SOX3 TGFB1 TGIF1 TP53 UCP2 ZIC1 TRIM26 FZD3 CUBN DVL1P1 FOXN1 ALDH1A2
PKD2L1 TNIP1 MTHFD2 ALDH1L1 GPR161 BHMT2 FKBP8 NKX2-8 ISYNA1 SLC39A4 CCDC88A ANKEF1 VSIR VANGL1 SLC5A11 CD200R1 PRICKLE2 PCSK9 RN7SL263P

Disease: Spina Bifida
UMLS: C0080178
